# PRR4

Organism: Homo sapiens
Source: miEAA, NPInter precursor

microRNAs (2):
hsa-mir-196a-2, hsa-mir-98
